Organism: Rattus norvegicus
Source: Rat Genome Database disease ontology annotations
Evidence codes: ISO sequence orthology

Genes annotated directly (1):
- Col4a1 (collagen type IV alpha 1 chain): ISO from ClinVar

Further genes annotated to more specific terms (105):
Abcg8, Actg1, Acvrl1, Adh4, Aff2, Afg2a, Alpk1, Alpl, Ankrd11, Arid1a, Astn2, Atp1a2, Atrx, Brwd3, Cacna1a, Calca, Calcb, Cc2d1a, Cd40lg, Chd7, Clcn1, Cryba1, Ctc1, Dbh, Dguok,
Dnah1, Dnmt3a, Drd2, Dscam, Dsp, Dyrk1a, Dysf, Ednra, Ehmt1, Eif2b5, Eno2, Esr1, Fhl5, Fos, Frmd5, Gata2, Gata3, Hmox2, Hnrnpu, Htr1f, Htr2a, Htr7, Ighmbp2, Kcnc1, Kcnd3,
Kcnk18, Kcnma1, Ldlr, Lrp1, Mef2d, Mfn1, Mpped2, mt-Nd1, Mthfr, Myh3, Myh6, Nexmif, Nf1, Nos3, Notch3, Nppb, Nubpl, Orai1, Pde3a, Pdgfrb, Phactr1, Pmm2, Pmpca, Ppox, Ppp2r5d,
Prdm16, Pycr1, Qrich1, Reln, S100b, Scn1a, Scn5a, Sdhd, Slc20a2, Slc25a42, Slc25a46, Slc2a1, Smarcal1, Snip1, Spop, Stim1, Sugct, Tac1, Tbc1d24, Tgfb2, Tgfbr2, Tnf, Tnfrsf13b, Trpm8, Trpv1,
Trpv3, Trrap, Tsc2, Wdr45, Zfyve26

Disease: Primary Headache Disorders
Conditions in which the primary symptom is HEADACHE and the headache cannot be attributed to any known causes.
Identifier: DOID:9001144
Synonyms: Alarm Clock Headache; alarm clock headaches; Benign Cough Headache; Benign Cough Headaches; Benign Exertional Headache; Benign Exertional Headaches
Parent terms: is a Headache Disorders
Child terms with annotated genes: migraine (102); Trigeminal Autonomic Cephalalgias (2); Tension-Type Headache (2)
